Organism: Homo sapiens
Source: ChEA3 tissue library, retina
Content: genes co-expressed with the factor in samples of this tissue

Co-expressed genes (300):
FAM131B GABBR1 PSD2 JPH4 CRMP1 CUX2 FXYD6 SMIM18 MAP6 TMEM178A RTN1 CNIH2 RIMS3 NLGN3 POU4F1 ELAVL3 CELF5 ACTL6B DPYSL5 MAPT SHISA7 REEP1 ADGRA1 SCRT2 IGLON5
FYN SEMA6A CASTOR3P FSTL4 CADM3 INA TUBA1A KCNQ2 GDAP1L1 ATL1 FGFBP3 PTPN5 GRM3 PTCH1 NSG1 TAC1 NCAN LRRN3 STMN4 PLCH1 CPNE9 SBK1 PTPRO ASTN1 CTNND2
SEPTIN3 CD200 PKIA ARHGAP33 PRRT2 OLFM1 ATAT1 GNG2 MAPK10 FKBP1B PAX6 TRH HCN3 JAKMIP2 BCL9 SSBP3 IRX2 CRABP1 ZSWIM5 FXYD7 TMEM35A TAGLN3 PLEKHA6 ZHX2 STMN2
RAB15 EOMES MSTN LRFN5 LY6H GPR153 CCDC184 SCN2A FOXN4 ZCCHC12 SORCS2 RP11-96L14.8 APBB3 TP53I11 FNDC5 CACNG4 SYT13 MLLT11 BMERB1 SOX2 SOBP SCUBE3 TOX POU2F2 KIF5C
PIRT NKAIN1 NOVA2 INPP5F GABBR2 MTNR1A PPP1R14C ZNF521 TENM4 GDPD2 EBF3 CHRNB3 TFAP2D DTX4 EBF1 MVB12B CGN GPR149 NCAM1 ISL1 CDH20 KIF3C RAB6B CPNE4 TMTC2
CNR1 ZDHHC8BP ADD2 SRGAP3 MARCKSL1 ISLR2 PIP4K2B TRIM67 RBM4B CELF3 STMN1 NES FEZF2 GAP43 RBPMS2 RNF144A MEX3A PCDH8 SEZ6L CACNA2D2 BRINP2 MATCAP1 NMNAT2 TLE4 TMEM121B
RUSC1 ARHGAP21 RIT2 TMEM151B NALF2 ZNF423 GDI1 NWD2 GRIA2 CBLN2 DNAJB5 GTF2IP1 RALYL TUBB2B GLRA2 XPR1 KIAA1549 SEPTIN6 TMEM132D POGZ STK32A FERD3L PTPRD LSM11 NSG2
SIX3 ZNF662 KIAA0408 MTUS2 PTF1A TFAP2B EPHB1 FGF9 POU4F3 GNG3 CPLX2 CCER2 PLPPR1 CCNA1 NOVA1 WASF1 RALGPS1 ABAT LPAR2 NEFM RBPMS MACROH2A2 MDC1 PRPH PNMA3
C14orf132 SNCA AGPAT4 GALNT8 VSTM2L TEX14BP DRP2 CYRIA CACNB1 DNMT3B VANGL2 BSN VSTM2B ZFTA HS3ST5 RP11-12L8.2 ZNF512 BASP1 KIDINS220 ZNF641 CEP41 GRIP1 RGS12 VASH2 RASSF4
LGALS8 SLC4A8 KIF5A GTF2IP4 PCDH19 TUBB2A PCGF3 SYT7 RP3-403A15.5 RBFOX1 CTB-167G5.7 TMSB15A PHC1 PAK5 MTERF4 NXF4 DCLK1 NNAT ZNF248 MRPL9P1 NR2E1 GPR173 SERP2 FAM110B NYAP1
NAGK SMARCC2 LMBR1L TSTD2 DCLK2 RNF146 ADAM1A MEAF6 SYT11 EPHA5 CATSPER4 FAR2P2 MTERF2 MAGEE2 NACAD PGM2L1 FAXC MYB ADGRL2 MPO ARHGEF26 C3orf70 RP11-798K23.5 HEYL CPSF7
ELAVL2 RNF175 ANKS1A SLC17A6 TMTC4 UNC13A ST6GAL2 P2RX3 HMGN2P15 GABRA3 SORCS1 MYT1L KCNK4 CHD4 MAPK8 ZNF608 FBN3 RBM5 DACH2 ADAM22 TMEM169 SUPT7L WDR48 STRIP1 ANKRD65

Transcription factor: BARHL2 (BarH like homeobox 2)
